Organism: Homo sapiens
Source: Gene Ontology annotations
Aspect: molecular function
Evidence codes: EXP inferred from experiment; IBA biological aspect of ancestor; IDA direct assay; IEA electronic annotation; IMP mutant phenotype; TAS traceable author statement

Genes annotated directly (1):
- GALM (galactose mutarotase): enables, EXP PMID:12753898; IDA PMID:12753898; IDA PMID:30451973; IMP PMID:30451973; 3 more

GO term: aldose 1-epimerase activity
Catalysis of the reaction: alpha-D-glucose = beta-D-glucose. Also acts on L-arabinose, D-xylose, D-galactose, maltose and lactose.
Identifier: GO:0004034
Parent terms: is a racemase and epimerase activity, acting on carbohydrates and derivatives
